# PMC3584916 F4

Organism: Homo sapiens
Source: Enrichr library PFOCR Pathways 2023
Set type: genes read from a pathway figure of a published paper
Resource: https://pfocr.wikipathways.org/

Genes (12):
- IFIT3 (interferon induced protein with tetratricopeptide repeats 3)
- MAVS (mitochondrial antiviral signaling protein)
- IRF3 (interferon regulatory factor 3)
- BAX (BCL2 associated X, apoptosis regulator)
- TBK1 (TANK binding kinase 1)
- IFIT1BL1
- ELF3 (E74 like ETS transcription factor 3)
- IFIT5 (interferon induced protein with tetratricopeptide repeats 5)
- IFIT3B
- IFIT1BL2
- IFIT2 (interferon induced protein with tetratricopeptide repeats 2)
- IFIT1 (interferon induced protein with tetratricopeptide repeats 1)

Study: PMC3584916
